phlorizin hydrolase activity
Bos taurus, Gene Ontology annotations

Catalysis of the reaction: phlorizin + H2O = beta-D-glucose + phloretin.

Identifier: GO:0140749
Parent terms: is a hydrolase activity, hydrolyzing O-glycosyl compounds
Aspect: molecular function
Evidence codes: IEA electronic annotation

Genes annotated directly (1):
- LCT (lactase): enables, IEA
